Disease: Primary Lymphedema with Myelodysplasia
Species: Homo sapiens
Database: Rat Genome Database disease ontology annotations
Identifier: DOID:9008754
Synonyms: DEAFNESS-LYMPHEDEMA-LEUKEMIA SYNDROME; Emberger syndrome
Parent terms: is a myelodysplastic syndrome; is a lymphedema
Evidence codes: IAGP association of genotype and phenotype

Genes annotated directly (2):
- GATA2 (GATA binding protein 2): IAGP from ClinVar PMID:20040766; IAGP from ClinVar PMID:21670465; IAGP from ClinVar PMID:21892162; 5 more | susceptibility, IAGP from OMIM
- TXNRD3 (thioredoxin reductase 3): IAGP from ClinVar PMID:19449416
